CLHC1 (Homo sapiens): relations recorded in MSigDB transcription factor motif sets

CLHC1 has its expression controlled by TCF3; ZEB1.